developmental and epileptic encephalopathy 120
Xenopus laevis, Alliance of Genome Resources disease annotations

A developmental and epileptic encephalopathy that is characterized by severe infantile epilepsy, developmental delay, and intellectual disability and that has material basis in heterozygous mutation in the BAIAP2 gene on chromosome 17q25.

Identifier: DOID:0051089
Synonyms: DEE120
Parent terms: is a autosomal dominant disease; is a developmental and epileptic encephalopathy
Evidence codes: IEA electronic annotation

Associated genes (2):
- baiap2.S (BAI1-associated protein 2 S homeolog): implicated via orthology, IEA based on BAIAP2 (Hsa)
- baiap2.L (BAI1-associated protein 2 L homeolog): implicated via orthology, IEA based on BAIAP2 (Hsa)
